Organism: Homo sapiens
Source: miEAA, NPInter mature

microRNAs (2):
hsa-miR-129-5p, hsa-miR-136-3p

microRNA set: NONHSAG048353
